GO term: hematopoietic stem cell migration to bone marrow
Species: Danio rerio
Database: Gene Ontology annotations
Description: The orderly movement of a hematopoietic stem cell into the bone marrow, and its subsequent positioning within defined functional compartments in that microenvironment. A hematopoietic stem cell is a cell from which all cells of the lymphoid and myeloid lineages develop, including blood cells and cells of the immune system.
Identifier: GO:0097241
Synonyms: hemopoietic stem cell migration to bone marrow
Parent terms: is a hematopoietic stem cell migration
Aspect: biological process
Evidence codes: IMP mutant phenotype

Genes annotated directly (1):
- selp (selectin P): acts upstream of or within, IMP PMID:25931248
